PD-1hi Regulatory B cell, Liver, Hepatocellular Cancer
Homo sapiens, CellMarker 2.0

Papers: Phenotypes, Functions, and Clinical Relevance of Regulatory B Cells in Cancer. Frontiers in immunology 2020 (PMID 33193391)
Tissue: Liver
Condition: Hepatocellular Cancer

Marker genes (2):
- CD27 (CD27 molecule): review (PMID 33193391)
- CD5 (CD5 molecule): review (PMID 33193391)
